# AMsoR(WBbt:0003929)

Organism: Caenorhabditis elegans
Source: WormEnrichr library Anatomic Associations WormBase 2018
Set type: genes associated with an anatomical structure

Genes (19):
- ant-1.4 (ADP/ATP translocase)
- itr-1 (Inositol 1,4,5-trisphosphate receptor itr-1)
- mir-235 (ncRNA)
- unc-33 (Amidohydrolase-related domain-containing protein;Protein unc-33)
- wrt-6 (Warthog protein 6 N-product)
- mab-31 (Male abnormal protein mab-31)
- unc-53 (Adapter protein unc-53;Calponin-homology (CH) domain-containing protein)
- daf-6 (SSD domain-containing protein)
- lite-1 (High-energy light unresponsive protein 1)
- rig-1 (neuRonal IGCAM)
- grl-12 (Ground-like domain-containing protein)
- ZK792.4 (ANK_REP_REGION domain-containing protein)
- F44A2.3 (Lipid-binding serum glycoprotein C-terminal domain-containing protein)
- ztf-16 (Zinc finger protein ztf-16)
- alr-1 (Homeobox ARX homolog alr-1)
- dpy-31 (Zinc metalloproteinase dpy-31)
- gon-14 (HAT C-terminal dimerization domain-containing protein)
- nas-37 (Zinc metalloproteinase nas-37)
- hlh-29 (BHLH domain-containing protein)
